Relations of Homo sapiens NACA4P in MSigDB transcription factor motif sets, through Pathway Commons

NACA4P has its expression controlled by ZEB1.